# ZNF232 (zinc finger protein 232)

Organism: Homo sapiens
Source: ChEA3, GTEx co-expression library
Content: the 300 genes whose expression follows the factor's most closely across GTEx samples

Co-expressed genes (300):
USP6, ZSCAN21, UPF2, SVIL, SGF29, ZC3H10, WDCP, ZNF879, CSDE1, MAF1, THRAP3, ZSCAN9, EIF2B4, CBLL1, NEK9, AMOTL1, ZBTB26, MLXIP, PCGF6, FLII, DCP1B, MTNAP1, NFIC, METTL22, VEZF1,
MAST2, POPDC1-AS1, PTCD1, EIF3G, FBXO30, WDR70, KANSL2, NHEJ1, ZNF507, MAP3K20, SMAD4, C19orf44, DPF2, GYG1, ABCF1, TTF1, GNPAT, KANSL3, RAB30-DT, SYNPO2, RERE, ALKBH1, ANKRD27, ILKAP, PYGO1,
HDAC4, RPAP1, TAF4, SMYD4, RP9, ADSL, FAM222B, RRP8, ZNF496, USP39, BUD13, TTI1, DYM, THAP1, ZNF197, RNF214, TAF5, TCOF1, MTO1, MITF, POLR3E, GID4, ZNF79, DNAJC21, RBM41,
TMEM150A, TIMM44, SCMH1, MYNN, CASP8AP2, THAP6, ZNF202, NXN, CAPN7, YBX3, MCPH1, INTS8, GCFC2, SLC2A4, ZNF691, BOD1, LIPT1, USP19, ZNF502, THG1L, LSM14A, CDPF1, SETD2, ZNF181, NGDN,
CHERP, POLG2, DDX19A, ZCCHC8, TBC1D1, ERCC4, ESCO1, GTF2IRD2B, KARS1, HCFC2, ZNF558, TUBD1, STRN3, ZNF527, PRKRA, CCDC174, ZC3HC1, ENTR1, UBXN1, ZNF16, UTP11, ZNF343, PSME4, TBP, RAD23A,
TTC23, ZNF485, EHBP1L1, CRNKL1, KPNA6, NUP88, GTF2IRD2, GCN1, RPP38, ACVR2B-AS1, CDK11B, CLIP1, FBXO32, KATNA1, ZNF891, TYW2, ZNF70, EXOSC8, ZNF7, RSL1D1, ZNF460-AS1, PDLIM3, ZNF768, ZNF383, ICE1,
TMEM161A, ZNF594, ARIH2, MAP2K7, TRIM39, UTP6, TIGD7, ADRM1, ABRAXAS1, BRF2, POLR3D, THOC5, ZNF555, FXR1, ASB2, HEXIM2, NUB1, TIMM9, CLTCL1, KLHL11, IMMP2L, ZFX, ZNF778, SLAIN2, PPP6R3,
THAP3, FAF1, TSTD2, MORC2, NFATC3, GPN3, POPDC1, EIF3B, ZNF420, C18orf21, TRIM32, RPAP3, ZNF35, ZNF17, FAM185A, PRKAR2A, ZSCAN29, TPRKB, CNBP, GEMIN2, ZNF511, CUL4A, E2F6, ECPAS, HIF1AN,
KPNA1, PDCD2L, SETDB1, TLK2, TAF3, ZNF174, TWNK, PM20D2, PLCD4, MCM3AP, TSSC4, REXO4, ZRANB1, PCID2, DCAF8, FHL3, LENG1, MRPL9, CCDC66, NSMCE2, BRD3, PRKAB2, HELQ, DES, NAA35,
TUT4, SYNC, PHF20, TMEM167A, SYNM, CACTIN, UBE3A, ZNF407, FTSJ3, ARF3, IP6K3, TAB2, PARS2, FAM227B, DHX16, MCM8, INO80, PLEKHO1, DCAF5, WHAMM, JMY, LIG3, ZCCHC4, THAP11, SETD3,
TRMT1L, SNHG21, SDAD1, PPP3CC, C2orf68, LRRC47, MUS81, MRPL36, ZNF526, ABR, ZNF784, CEBPZ, TADA2B, COA8, PSMC1, RCOR3, NAA30, ZKSCAN2, TIAL1, KLHL21, NRBP1, KLHL41, SPRTN, ZNF614, NOM1,
ATF4, SETD1A, C22orf39, SLC38A1, EPM2A, ZNF747, ATP6AP1, ZNF790, ZNF32-AS2, ALKBH3, RSBN1L, KPNA3, IGHMBP2, CEP350, TMEM186, DDX23, THTPA, ZNF143, GDNF, MRM3, ZNF480, MEMO1, CDV3, RYR1, ABCF2
